# KDM5B (lysine demethylase 5B) (part 4 of 5)

Organism: Homo sapiens
Source: TFLink, small- and large-scale evidence

Targets, continued:
GNB5, LRWD1, ADAT1, SGTA, STK33, PDF, PPIE, TGFB2, SMPD1, TMEM217, CSNK2B, ARHGAP6, DRAM1, NT5C3A, EFCAB13, WDR81, TMEM222, MIGA1, EXOC4, NUP42, CRB2, PBX1, GLDC, TMEM181, ZNF578,
NPNT, MYSM1, ATP13A1, PLAC8, PTPRU, ABCC11, XBP1, GRXCR2, RAD9A, CCDC91, PRPS1, PFKM, ZNF286A, OLIG2, PLA2G7, INHBE, UBE2J2, ANKRD20A8P, GPR4, PXK, ZBTB21, RNF157, NEK4, HECTD4, CD151,
RPL31, ZNF536, MTCP1, C19orf48P, AMIGO2, MAP3K10, GARS1, AP5S1, DCLRE1A, UBE2G2, WDR45, NCAPD2, C1QTNF3, NCAPH, BIVM-ERCC5, CALM1, ZNF519, ZBED8, ELOVL6, IQGAP3, HMGB2, FAM50B, PPIL3, ATOSB, KDM5B,
PSAP, FBXO42, VWA2, ZNHIT1, ZNF664, DPM3, DMAC2L, SLC15A1, CPEB4, AMHR2, ZNF140, SMOX, KDM4B, MATR3, RAD51, PCYT2, MGRN1, CHRM3, THNSL1, KRTAP2-4, PRPS2, MAP4K2, ARID4B, FN3K, PIAS2,
MSH3, PRRG1, LRRC58, ABHD17C, COMMD5, CRYBG1, NXPE1, ITM2C, PFDN2, FURIN, SLC16A7, ZNF697, H2AC1, VPS45, MOB3B, BICDL1, ALDH9A1, WDR36, FXYD7, EI24, DGLUCY, MARK2, TMEM14A, CNOT3, GABRA5,
PMPCB, VARS2, CES5A, HEPH, TMEM229B, TMEM101, CFAP418, TIPARP, TM4SF18, RPL3, TADA2B, AADAT, UNC13D, RARRES1, CCNB1, LRRC34, CDK16, SYDE1, GNS, PLCB1, SH3GLB2, MLH3, CYGB, PDIA4, POMK,
ZNF266, RAB9B, PTGES3, NEK9, UQCC3, STX10, CCNB1IP1, SLC16A13, DPH2, ZNF254, TXNL4B, TRIT1, CADM2, DDX20, BZW2, FBXL13, ELMO3, DLX1, CHRNG, FAM177B, DEF6, PHETA2, RIPPLY2, XYLT1, VPS26C,
PANO1, DNAH12, PAPLN, FGFR1, SSX2IP, HOXC5, B9D2, SLC37A3, CIP2A, IAH1, ALS2CL, LSG1, HERC1, OR51T1, MAFB, GNA13, HOXC10, NIFK, TAF11, NR2F1, CEP128, EGLN1, ARL14EP, PLEKHH3, PPP1R12C,
WFDC3, SNX14, RPS6KB2, SWT1, BHLHE41, TMBIM6, CIRBP, MSMO1, MT-CO1, SOX30, SMARCA2, TRAIP, ATF4, HSPA1A, AKIRIN2, NDUFA11, IGLV3-32, CISD2, LSM2, TCF12, SEC23IP, HSF5, GDE1, TMPRSS12, PGLYRP4,
PALM, GARNL3, MIXL1, ADRA2A, EXOSC5, GLOD4, TNFSF13B, UROD, UBE2Q2, RABEP1, VPS37A, ANKRD53, GPCPD1, VMA21, SPAG9, AGK, GEMIN6, DNAH1, HSD17B4, VRK1, CCN1, NR1H2, ZNF846, PIP5K1A, XPO5,
WFIKKN2, DNAH17, BPNT1, SCGB2B2, CYP4V2, TRIM61, CERS4, TTLL3, DUSP3, THBS2, TGIF2, TBX2, POLG, SLC25A30, KATNA1, DENND5A, TEN1, CDC14B, EPPIN, ZBTB25, RPL29, ZNF667, TOX3, RTL10, NMI,
SLC25A10, TMPRSS5, GALNT13, ITGB3BP, FOXO4, MMP17, UBR2, ZNF410, TMEM259, PCF11, KCNA3, VPS50, LMNB1, PEX3, MDP1, STXBP4, SNX16, VGF, COX19, AIFM3, C2orf92, CHURC1-FNTB, ZNF280A, RASAL2, BANP,
TOR4A, ADGRF3, MAP2K1, PHLDB2, TRAV6, SPTB, RRAGD, POLR2E, TBXAS1, JARID2, ZC3H11A, PRPF8, C9orf50, SLC12A1, CTU1, MAPK6, NEMP2, ZNF595, TNFRSF10C, PRXL2C, MORN3, C4orf54, TRERF1, RGS3, TMEM79,
ADGRG5, FABP7, AGPAT4, GUCY1A1, VAX2, SPEN, ZNF781, ARAP1, LCMT1, CRISP2, DTNBP1, NOL11, SCD, YRDC, FUT8, LRIG2, VASN, ARV1, NR3C1, MAP7, SLC8A2, CAMKK2, ANKRD22, NEK1, MEIOC,
ANKS6, PDCD2, PCGF6, RBM46, PRPH, ISG20L2, SMIM35, PRKAB1, MCTP1, MMEL1, GCG, SEMA6A, ZDHHC21, SESTD1, NKAIN2, GNG7, HTR5A, DSCR4, CHMP6, NUDC, PRRX2, NFS1, PFKFB1, PTS, ATP2B2,
PLP1, METTL6, EID2, AGFG2, ASTE1, CXXC1, MNT, CCR5, RAPGEF2, SCAI, TCF24, FMC1, WSB2, SNRPF, OCA2, CUL3, TESK1, DET1, OGFOD1, RAB32, SPG7, TSSK6, TRMT112, ROR1, MYO1F,
LINC03040, SLC35F1, RALBP1, SYTL4, CPZ, CYB5R1, ATP5MC2, S100A3, KASH5, NARF, RAP2B, TIMM9, SSNA1, SKP2, ADI1, LIAT1, NLK, AMPD3, LMBRD1, STIM2, VWA5B2, TRRAP, ZNF32, IGFBP4, SYBU,
KIF3A, CHPF, SSR2, JOSD2, TBC1D12, SMIM1, PDCL2, PIGH, CCDC160, CBLN3, LOC114841037, FBXO48, TBC1D30, INSL6, LRRC23, CNNM4, RASEF, NOLC1, HELQ, HJURP, ARPC4, RPS6, HBQ1, BAG6, TMC7,
KLHDC2, PLS1, CD40, ZNF99, ESRRB, IGFBP1, NDUFV2, CENPB, TFR2, EIF5A, HBG2, ZNF101, PROM2, GNAQ, KLHL3, PXDNL, TCP11L1, DOCK2, SOFU1, CLUH, FBRS, LRRC37A3, NPTN, THRSP, EEF1AKMT1,
ATP6V1G1, ZPBP, CXCL16, NEXMIF, FIGN, PHKB, GPHRA, BTBD18, LPXN, OTUB2, HOXA7, FST, CDH18, NCOA3, RHOJ, KLC3, EBF2, LRG1, YAE1, COA1, EFNB2, SLC7A6, STK11IP, S100A11, QRSL1,
PLAAT5, NFX1, CIMIP5, CD7, CGREF1, SBF1, FOXL1, PITX3, ZNF589, CSKMT, PEDS1-UBE2V1, LIN7C, TRPM3, PLPP6, NDUFAF3, CPNE1, CDK13, CYP27A1, FBXO30, SPATA32, SNCAIP, LYRM2, UBE2M, STK38L, ZNF57,
SET, ANKRD42, NCOA5, DUSP18, NUP98, TMIE, HIKESHI, TFIP11, TXNDC17, GSTA4, BAG3, CSNK1A1, FHOD3, ZNF736, PQBP1, R3HDM1, SLC12A2, PRKAA2, REEP2, TMPRSS4, CYP2U1, PCBP4, GGACT, TTBK2, MATN1,
SHLD1, LSM8, TSR1, UQCRHL, LYPD1, RPS20, NOP58, SYNRG, GNAI1, LPAR2, ERGIC2, ZNF765, METTL2A, SUCLA2, GNPAT, LRFN5, FITM2, CYP1B1, RASSF8, DNAAF1, IRAK1, LRRC63, ABHD13, SIGLEC9, CHCHD4,
EED, PML, ASPM, SLC6A17, PTPRJ, VPS11, NDUFC2, UPF1, MUC15, SQOR, HTR1B, ATP6V0E2, EPG5, HES1, ETFRF1, DRC7, ATAD3B, TBC1D25, FAM111A, PSTPIP1, CHAMP1, GH2, EHHADH, CPE, SLC35A5,
MGAM2, IRF5, SEC14L6, DSG2, ZNF229, CCDC89, TNFRSF8, WDR24, ATOH8, LRMDA, RPL37A, SMARCE1, GSTCD, FREM3, FAHD2A, ROBO1, CCDC144NL, CYB5R5, GPR153, UMODL1, UBOX5, PDIK1L, SLIRP-OT1, MYO5C, PSD,
RNF212, VAC14, LPAR1, PRPF31, TRIM27, MOK, SV2A, NUP88, PDE4D, KCNJ8, RNPEP, BCAS4, PCID2, SNAPIN, RGS11, FERRY3, EYA4, CGN, PEX14, PTP4A1, PARP3, COX15, TMEM91, SLC12A7, FLRT3,
GPR155, MAGOH, CRMP1, ASPA, TMEM201, KLHL7, ZNF71, TRMT1, TRAV34, NUDT5, CDH26, HSPD1, ZNF730, PIK3CA, CGGBP1, RBM45, HROB, LDHD, TCIRG1, NUDT19, LPAR3, RCBTB2, RHOT1, NDFIP2, ZNF43,
CRACR2A, INTS10, GMPPB, AKTIP, FAM151B, C12orf56, LIN54, FBXO43, FAM217B, TRIM62, UBD, POLK, PPP1R11, WNT3, NETO2, BNC2, ADH6, SERINC4, SDC4, FBXO8, TWIST2, ADAM11, PACSIN1, YEATS4, BAZ1A,
ADM, MTG2, ST7, C22orf23, TTLL1, HAPLN4, CLCN2, RRP8, CIART, MARK3, NES, STAG1, NME7, EIF4EBP1, PCSK2, BIRC3, C11orf71, SFTPA1, CD47, NDUFS5, KLHDC9, B3GNT3, STAT2, PIGV, RNF187,
P2RX2, UBAP1, FIGNL1, SFMBT2, HSD11B1L, GALNT3, PSMD8, MPI, DAND5, NUP50, GRAMD1B, CDC42EP2, MT-ND5, SNTG2, INSM2, NCKAP5, CETN2, LRRC36, UCK2, LRRC28, NXPE3, REXO5, RSPRY1, EXOC2, KCTD6,
FGF11, NTAQ1, KIF16B, WDR74, LRRC61, P2RY2, PDE11A, FBXL9P, TNFRSF10A, MTRFR, P3H4, OXR1, IRX3, CDC42EP1, KANK3, SNTB2, SFTPB, MTPAP, TARM1, TMEM237, POLR2H, EPB41L2, GNB2, TMEM135, TMEM220,
SLC39A14, ZNF552, CASP4, LTV1, ZNF107, RTP1, MAST2, MRPL52, PELI2, RNF225, FZD7, C2CD2L, TRAJ11, TSEN2, CDK6, PIP5K1B, ANKRD31, ZCCHC24, BDKRB2, SNAP47, OBSCN, TMEM151B, HAUS5, TOMM6, PECAM1,
TPM3, CADPS2, KIF14, CGB3, HECW2, NUBP1, RUNX1T1, RAB6A, ACTL6B, MRGBP, MAB21L3, DCBLD1, TAS2R38, CDYL2, CCNT2, IQCB1, SLMAP, AUNIP, UBA3, ZMAT1, SLITRK2, ZNF121, GLRX, APOM, DAP3,
DCP2, MCOLN2, DCLRE1B, AIM2, COMMD3, DRC2, INPP5A, NKAIN4, HACL1, JADE2, H2BC18, C12orf42, NKX1-1, ZAP70, TINCR, MAGEA12, TNXB, COP1, ADIPOR1, TRAPPC4, TNK2, PXT1, ORMDL2, LHX3, ACSL4,
ZNF407, PGK1, ALAS1, CCDC106, TSPAN5, RBM33, ZNF669, C19orf67, USP13, RAB5C, SNX7, HOXB6, FAM20A, IGKV2D-40, KCNJ2, CLIP4, BGLAP, RASA2, ANAPC1, MRPL55, CATSPERD, STX16, CCDC184, TRMT61A, PFKP,
ZNF524, STMND1, TUFM, FABP3, CNOT8, TOX2, CNGB1, EML5, RIPOR2, BNIP1, FARP2, EMB, PLGRKT, RHCE, TMEM87A, UPK3BL1, CDC26, LAGE3, EZR, ABI1, PHF10, PPL, NDFIP1, USP20, SGCZ,
CUL5, RPRD1B, RTP3, CHCT1, THSD8, CRYBG2, FA2H, HCCS, ALX1, GUCD1, KLHDC7A, ZMAT2, POLB, MAB21L4, BRICD5, UBL3, CLSPN, RBM43, AP1G1, SPRED1, PKHD1L1, UBE2V1, IMMT, EML3, STX1A,
NXN, ING1, TMEM50B, IMPACT, SLC22A14, PPM1F, SYS1-DBNDD2, TARBP2, ASTN2, LEPR, HSD17B11, BCS1L, PMF1, BICC1, INAFM1, ARHGAP40, CCDC127, MEIS3, PDLIM4, ERCC2, BFSP1, FBXO17, NKAIN1, IPO8, PSMB11,
NBPF3, ATG5, DYNLL1, MB, C1orf56, CARD11, ODAD1, TTLL13, RASA1, PRKCD, SLC7A2, NEURL1, PPM1H, ATP8B2, TMED2, C1QL4, ZFP2, SCYL1, GMIP, FKBP2, ZMYND10, WDR5B, TOB1, JPT1, MIA,
SLC25A11, CENPM, ZNF839, FEM1A, RSPO1, PALMD, HADHA, VNN1, TMEM67, ICMT, IGHV1-3, SLC6A8, MINDY3, SYNJ2, S1PR4, ELOVL2, USP42, SCFD1, C1D, TRMT10A, H2AX, MOB3C, MATCAP2, TUBB3, RILPL2,
LRP5L, ZNF384, FLT3, IFT57, U2AF1, CRACD, IQCN, KRTAP22-1, RPL11, TMEM38B, ZNF350, ANKRD34A, PPP2R3C, KRTCAP2, HS1BP3, POLR1A, FAM9C, SLC67A2, NECTIN4, TAF6L, ANKRD49, RLIM, SLC29A4, HNRNPLL, ESPL1,
MYLK3, GFPT1, MED25, CHAC1, ATP2A3, C19orf38, RAB3GAP2, ANKRD60, FARSB, FOCAD, TTI2, MXRA8, ARK2N, PEX16, FHL3, CD276, SYT6, ZNF511-PRAP1, KLHL34, FUT3, MRPL46, FAM229B, APLN, BAMBI, VPS13B,
NTN5, MRPS18B, THOC5, KLHL14, SYNGR2, TC2N, TUBG2, MROH5, GRHPR, GANC, MYRF, ZNF805, FOLH1, ADCY6, UQCRC2, NLRP1, DLEC1, CDCA7, CLNK, ZGRF1, MPRIP, AKIP1, CCDC174, KCNK6, DIRAS2,
SMIM22, MRPL47, PGRMC1, GRM7, SRP19, GOLGA8A, PGBD1, OPRK1, CIBAR2, DSE, COQ10B, CSDE1, SPRY3, ABRAXAS2, CYFIP2, URGCP, GABARAPL2, TBX6, SELPLG, RBP5, GFRA1, PCDHA5, APBB2, XRN1, DHRS12,
PUS10, ZNF66, TENT4A, RAB8B, CSRP2, ELL, RAD21L1, LIN7B, FAM219A, PIMREG, KCNC2, NFE2L1, DIP2C, ASPHD2, STARD3, TPBG, NIT1, ABHD11, LRCH3, ATXN7L3, TSPAN19, ANK3, PTPN9, XRN2, DIS3L2,
USP53, CEACAM19, SPAG5, GNL1, ZC3H13, GPR156, C1QTNF6, TBC1D9B, TRIM25, MAD2L2, MICU3, CACNA1S, HHAT, GTPBP3, RABEPK, CYFIP1, TNFAIP3, TMED7, RABL2B, IRF1, TSKU, SIMC1, INSYN1, AARSD1, AVPI1,
METTL22, BLTP1, CTNNA2, MFF, POP5, KIF1C, SCNN1G, MRFAP1L1, ANKRD7, KCNIP1, MT-ATP6, TBC1D10A, C12orf60, COL9A3, FNDC1, CHRNA2, SNRPG, CYB561A3, ZNF169, GNGT2, C8G, TIGAR, ZBTB7B, PFN2, PARD6A,
ASB3, SLC2A10, GHDC, DECR1, CEP95, JAK1, CD300H, ZFP36, ZHX3, ZFPM2, TMCC1, CEACAM5, POLA2, TRIM9, CCDC167, FMR1, DNM2, SLC4A1, RAD51B, ADRM1, ACYP1, VDAC1, HSPG2, ORMDL1, SLC44A3,
COPG2, ANGPTL4, FAM50A, TBC1D16, FANCB, TBX18, RPE, ZNF622, PSG6, GGA3, CCL24, DCAF10, MRPL30, CDKL4, EIF4B, RASL12, MZT2B, MYO9A, PLAC1, PROX1, SF3B3, CCN2, CD164, DPYSL4, APLP2,
UBN1, CMTR1, RCCD1, P4HB, CHMP7, TSPAN14, CDH15, NID2, OSGEP, GUCY1A2, PIERCE2, WDR82, CLUL1, SOCS4, SLC38A6, COX6B2, PRR16, FAM20B, FERMT1, RPS6KL1, TMEM198, APBB3, MRPL39, RTEL1-TNFRSF6B, UTF1,
EPB41L4B, PTPRQ, ZNF626, PRR5-ARHGAP8, RNF32, SLC22A23, CYP4F11, FBXL3, TEX15, MANF, CHCHD5, WWP1, INO80B, PCDHGC4, INTS9, EPB41L3, TECR, TMEM63C, SHKBP1, POLD4, EDC3, COL22A1, ABHD5, CTNNBIP1, ZBTB42,
ZNF397, SH3BGRL2, AP4S1, MYOM2, GNMT, HMGCS2, CRYAB, ARHGAP32, RDH10, DND1, MCF2L2, EDRF1, DEPDC5, CCDC122, DGKA, NDRG4, DCAF13, PLEKHB2, UCP1, OLFML3, C17orf107, KIF26A, KCNH2, TCF7, HOMER2,
CYTH4, BBC3, SPTLC2, ACBD3, MFSD2B, PPP1R26, CPM, SH2B3, KCNK15, KRT23, OCRL, TSNARE1, TAB2, SCHIP1, NKIRAS2, CDC20, UROS, EEF2KMT, NCALD, NOP2, ERC1, ZNF175, GRHL2, NR1I2, CASP10,
RHBDD2, KIF5A, QSOX1, HSF1, PHF7, EIPR1, EVA1C, DNAAF6, APOL4, CAVIN1, CASD1, B4GALNT1, ICE2, CDC50B, C1orf21, IFITM2, MYBBP1A, SLC35F2, PUM2, PURB, ADGRG2, TRABD, ZIC4, PRPF40A, ADAMTS3,
PDIA3, ECHDC3, CSPG4, OVCA2, NAAA, SYNGR4, MAP1LC3A, SESN3, B3GAT1, RCC2, MAGED1, GALNT18, ZNF585B, PLEKHJ1, TPRG1L, INSIG1, ZNF587, COL14A1, ZNF276, HORMAD1, ZBP1, KCNJ5, USP51, CLDN7, USP33,
SREK1, SRI, AXL, ANKRD50, MTNAP1, EXOSC4, CDK2, HIPK1, TSPAN31, UCHL5, DPP8, COQ8A, ORC3, ANAPC4, ARPP21, GNA15, SYSRN, HACL2, PLAAT4, TMEM200B, ARHGEF1, STING1, EPB41L4A, LRRK1, ENO1,
TDRP, MPHOSPH8, FAU, ZRANB2, MALT1, RANBP1, IL17REL, AKT1S1, KCNQ5, C17orf67, YIPF7, THYN1, RASGRP3, ILDR1, BIVM, MUC22, MTMR9, HDGF, FHL1, ITPK1, SLC25A13, CXXC4, MAP2K4, HAAO, MTM1,
APOOL, QSER1, IDH3G, MTG1, BSG, ELN, GNA12, ABHD8, MTMR4, XPO4, ENTREP1, ZSCAN22, ADAMTS4, CERT1, HGS, C2orf76, PRAME, HES7, OTX1, TRIM2, PTPN14, PPARG, EPB41L5, PRH1, TTC39B,
DMRT3, LIN37, CZIB, PRTG, FAM89A, PABIR2, SH2B2, ABCA13, MORN5, MIA3, SPMIP6, TENM4, JMJD4, DYNLL2, NDC80, LRRC26, REM2, SLC4A1AP, EIF1AD, ASCL1, NPAS2, FFAR1, RHEX, AFAP1L1, C2orf78,
ALG1, AP3M1, WDR38, NOCT, MIIP, HGD, RHOD, KRTAP5-10, PAAF1, GPM6A, ANKRD44, MROH6, GLRA2, USP39, PNP, COX7C, ELANE, TNRC6C, FGF5, CMTM1, RGCC, CRELD1, AKAP3, FIRRM, CDS1,
PRG3, MTREX, UFD1, WNK1, CLDN16, TIMP4, TCF3, MTMR1, TOMM20L, FBXL5, POLE3, ANO8, SRSF3, NMNAT1, AASDHPPT, ATP5F1C, PAPSS1, SMG1, RNF7, TUSC1, VSX1, GTSE1, FAXDC2, FABP6, ZNF454,
AR, PSMB2, TRIP12, NXPH1, POLRMT, BFAR, MTX1, TIMMDC1, TRBV5-1, ARHGEF6, HOMER1, ZNF132, AAR2, WBP4, PRCC, TMEM169, CUL7, MSI2, RNF5, LENG8, TGM2, DKFZp434P228, ELAPOR1, CCDC69, PPP1R36,
MARCHF8, CFAP96, DUSP19, CEBPA, WDR87, GLYCTK, SEC31A, WHR1, TNFSF12, BCORL1, SOX7, ZFP3, INCENP, TMEM209, C1GALT1, CCL2, ZBTB24, BAIAP3, ARIH2, ADAMTS7, ATXN3, SYNDIG1L, ERCC6L, PNPO, GTF2F2,
ACSS1, GRM1, ITPA, SAV1, LCP2, SKIDA1, BORCS7, SMIM13, A2ML1, TP53I11, SNRNP200, CFAP58, CCDC85B, PSG5, TLR5, DCUN1D1, IRX2, SENP2, HNF4G, PEX13, BAIAP2L1, TRDV2, C11orf68, ITPKC, TARS1,
STX18, TNFRSF19, STEAP3, XPO1, BCOR, PIH1D1, KRCC1, GOLGA3, MISFA, TXNRD2, SPN, ZNF700, GIMD1, ZNF488, DNMT3L, PRELID1, MLX, PCMT1, SNAPC1, TMEM132E, GPC3, UCKL1, PSME4, OS9, DEGS1,
PDE1B, RNF222, LGALS4, PNKP, ZNF554, PEG10, HOXD10, DNASE1, CLDN3, DCUN1D2, MGAT4A, ZNF322, PITPNB, RHOBTB1, DIS3L, BRI3BP, MIMS1, NELFA, RPP14, PEX10, AGPS, ASS1, PABPC1L, ADM2, ABCF1,
FOXI1, UNC13A, ATP6V0A2, AFF1, SERAC1, CORO1B, ABCA4, CCDC110, FRY, CHST4, UBA1, TMEM134, ZBTB35, GPR15LG, GP1BB, SIGLEC6, NRG3, GDI1, ZFAND2A, NRDE2, RHBDD3, DHRS7, SPATA17, TSPAN13, DNAJC11,
INO80E, FCHSD1, ANKRD20A2P, QARS1, CPXM1, FGF18, CMTM7, TAF4, RANBP6, PSMB7, SNAPC5, FUBP3, APBB1IP, TAB3, ZZZ3, PRKN, DYNC2I2, SLC35G1, ACVR1C, C11orf91, SERP1, ACSBG1, NUMB, TADA3, CLDN18,
PGLYRP2, DEPDC7, ENTPD3, TRIM4, ZP1, ZBBX, LAMP3, NEUROD1, GSDMA, RANBP2, ZHX1-C8orf76, CIAO3, CIB2, ZNF768, ILDR2, PRDM8, DNAI2, NXPH4, PABIR3, GHSR, AXDND1, CCDC74B, C21orf91, GPR148, CLCNKB,
MORC4, CDKN2A, HDAC7, FBXO41, PPARA, USP19, ERI3, EFTUD2, BRD3, USP36, ZGLP1, SCNN1A, OXCT1, MRPS10, LZTS2, LRRC15, TOP2A, GARRE1, IGLV11-55, TUBGCP6, SH2D4B, CPT1A, RAD23A, EVX2, RPS23,
CISD1, BRSK2, ZNF879, HERPUD2, IRGQ, ATG14, TRA2A, ORMDL3, LTBR, THUMPD1, SLC9A6, COPS6, MPC1L, RTCB, RNF103, CSAG1, C6orf52, SRRD, FGF22, CNTN3, FAHD1, DTX2, HDHD2, RBX1, UBE2D4,
POLR3K, NRG4, DIS3, CCT6A, RAB11FIP5, CREM, SHE, PADI1, USP54, NKX6-3, PIK3R3, CELF6, SUMF1, ZC3H11D, PRTFDC1, BNIPL, INTS12, GALNT1, SLC1A6, SLC2A2, ZNF75A, ALDH18A1, TLE2, ABCB9, GSR,
CYCS, SLC30A8, CDC14A, ACD, KIF2C, BET1, FARS2, KTN1, MCMBP, MANSC1, HOXD4, AGTPBP1, GALNT14, PSMD9, NPTXR, HMBS, LIX1L, PEMT, PWWP3A, ARL14EPL, NSMAF, KLHDC8B, COX5B, CHRM2, MCAT,
TNPO2, SIAH2, SLC25A37, AQP6, REX1BD, HNRNPK, HSPA8, FLI1, GCH1, SEMA6D, FOXH1, VSIG1, CCDC71L, MEOX2, CHMP5, DLK1, HYDIN, HSBP1, ZER1, NFKBIE, DLK2, NAPA, ZNF618, TMEM45B, PTPRS,
MT-ND3, PREX1, WDFY3, DEFB129, NEBL, CKLF, RIC8A, ABCB6, PLK1, TTC7A, SHISAL1, IRAK4, ANKLE2, FAM171B, SLC39A9, TMEM8B, ZFAT, PRPF38B, PAX7, AMMECR1, NUP160, PENK, MSRB2, MROH1, SMC6,
GPR3, KMT5B, RPP38, USP1, DNAJC24, FKRP, PLD6, MAP2, MELK, CHRNA4, SCX, WASHC2C, GCNT7, POP1, ZNF79, GADD45G, MRPS26, SLC25A18, RPS27L, PRELID3A, KLHL40, TMEM200C, GJD3, ZNF215, BBS10,
WIPF3, ZNF333, MRPS21, GPR173, CD163L1, DPYS, CDC45, IL6ST, SLC30A10, GSTM3, ANLN, QRICH1, TSPAN32, STK26, SIRT7, PMM1, VASP, RACK1, RNASEH2B, ZNF749, LSM6, ZNF534, CCNA1, STMP1, TCF15,
GRID1, NCOA1, PTPN3, FOSB, RPRD1A, ZEB1, FASTKD2, STT3A, ARMH4, EEF1AKMT3, SUMO3, MAP3K6, VTCN1, ZNF174, CNST, SREBF1, BBOF1, MUC19, POLR3D, TDG, NFYC, STK17B, GBA2, MFGE8, NIBAN3,
SERPINA3, EMC10, MAP3K20, SLC43A3, DYNC1LI1, PAK1IP1, DFFA, HPS5, IHH, BARHL2, TXNRD3, TIMM50, GTF2A1L, STIL, SLC3A2, OTUD5, CLEC3B, WDPCP, SLC36A4, SLC25A45, PITX2, CHORDC1, CHST2, RSPH4A, VPS33A,
SHROOM4, ALPK3, ARHGEF10L, BCDIN3D, HTD2, FAM149A, IBTK, MNMIP1, TSEN34, TUBB6, IPO9, MAOB, TAGLN, NAB2, DIPK1B, STAT1, DIAPH3, DEAF1, ARK2C, RPL22L1, TRIO, FBN2, CTPS1, EMSY, NIBAN2,
MTERF1, COQ7, LARP1B, SFMBT1, RUNDC3B, HHATL, PTGDR, ARHGAP26, HCLS1, TNFRSF13C, TACC1, CEP152, EMC6, SLC4A3, KRT15, VIRMA, PTK7, TRPM6, CALHM3, IGLV2-23, DUS1L, THOP1, MRPS17, QRFP, CAP1,
DDC, SLC29A1, COX8A, GRK4, EEF1D, GNG8, ME2, BSDC1, ADK, DIAPH2, PDCD5, SLC18B1, KNSTRN, CRBN, COCH, TFDP1, BPNT2, ZC3HAV1, COG8, TM4SF1, ODAD3, NEU3, CPT1C, ADAR, CLPSL1,
PABPN1L, BHLHE40, VAV1, DAXX, SGMS2, KLHDC1, ZDHHC24, ERMARD, OCIAD1, PRDX3, KHDRBS1, SPRED2, HLA-DMA, PLA2G6, CTXN1, PRPF4, SLC2A4, CCDC140, MTERF3, TMEM61, ABI3, SLC35F6, AOC1, SLC68A1, ADNP,
IFNAR1, PNPLA8, DRC4, KIF7, MTIF3, RAB28, FAM221A, ZNF81, MTR, GAL3ST2, TNNI3, SPRYD3, RC3H1, IER5, DUS4L, SEMA3A, ZNF620, AMPD2, VAV2, HMOX1, GPBP1L1, IFFO1, ZNF878, SP140L, IGLV3-22,
DVL1, MED30, SLC7A7, ZNF197, USP14, ETAA1, ZNF441, SMPD4, ZXDB, SLC38A9, SERPINE1, SPARC, OSGIN1, HES3, BAG5, VSIR, ANKRD46, TPM2, TARS2, GSX1, CLEC12B, RGS8, SAXO5, LETMD1, C4orf36,
RIN3, CDK11B, STAT5B, WWTR1, LIX1, RBPJ, RC3H2, WNT3A, ZNF287, NR2C2AP, SCYL2, SLC8B1, CTNND2, ZNF391, C1orf210, ARID1B, ZNF512B, COL5A1, TAF12, FICD, LAMA5, COX6C, S1PR1, ATP2C2, POLM,
LCAT, MRPS25, C2orf81, ZNF681, PLEKHG5, SPOCD1, SNRPD1, GATB, UAP1, FASTKD1, NNMT, RBM15, FCHO2, DLL3, SAMD11, PTPN12, HARS1, TMEM218, DSCC1, ZDHHC2, SEMA4G, CD302, HYAL2, TELO2, FADS1,
MRM3, NKX2-3, ZNF385D, ANO4, SCMH1, SCYGR6, CALHM4, TTC4, PHF21A, RHOC, SERPINB9, LMX1B, SLC52A1, TSPYL5, ADGRV1, N4BP1, NDUFS4, CYP46A1, RNF31, NRXN1, LCE3A, ERN1, NUMBL, ZMAT3, ITGAX,
TPPP3, HSPA13, WTAP, RPAP3, NCOA4, IDS, ASAH2B, OSBPL5, RPL32, LSM4, SPEF2, C11orf65, CCDC146, NOL8, FOXC1, SNRPD3, CEP63, SLC22A15, FBXL6, SUCLG1, CFAP57, OSMR, CYP4F3, UTS2B, TRAPPC1,
MORN2, PAH, LEF1, WDR83, AATF, LSM14B, SMAD7, NUP62CL, CASTOR3P, FAM91A1, ATAD5, CCNG1, FKBPL, ANKRD52, SCFD2, TGFBR2, GXYLT1, PCDHB9, ANKRD13B, VIPAS39, CD74, ERCC5, NKAPD1, LBHD2, DAO,
SLC2A13, YTHDC2, CORO7, DAB1, GSK3B, MARCHF4, NRG2, AIMP1, PGM1, MAPK8IP2, TMEM115, CYB5R4, FBXW8, AGTRAP, ARFRP1, B3GALT5, ZKSCAN4, GATAD1, PRDM14, KDELR3, SLC7A8, SLIT1, MRO, RNASEH2C, ATG16L2,
SAFB, PTDSS2, ISOC1, CHURC1, NR1D2, ANKRD18A, ZNF445, ZNF28, PRSS16, C8orf82, CDC5L, FSIP2, TFAP2A, METTL4, TMEM156, GALE, PLCL2, CTPS2, RASSF4, HOXC6, TRAPPC2, ART4, DOK4, CASKIN2, EXOC7,
SPATA13, SLC40A1, SDHAF1, DDX3X, UQCC2, RIC1, LDAH, DUSP9, TEX38, YARS2, TPPP, MAP3K3, PTPRB, YJU2B, ZNF691, IGKC, IGLV1-44, RBAK-RBAKDN, HSBP1L1, C5orf47, ITPRIPL1, IFIT3, TLCD4, TMEM165, SFRP4,
CFAP157, PDCD11, CEMIP, KDM3A, GALNT12, NTNG1, DGKD, TAB1, ZNF468, FBXO16, TLCD3A, KIAA1143, PCOLCE, RBM18, ZC2HC1A, TAC1, CYP2E1, RSF1, IMMP2L, LINS1, FBXO7, MECOM, MRPL21, SERPINA6, ARL1,
ALDOA, ZNF212, RNF6, CREB3L1, TMEM14C, EXOSC10, TPGS1, CPNE4, GLDN, PAQR8, MBNL3, NYNRIN, KIAA0586, CAMTA2, LRR1, PUS7L, GCHFR, NDUFAF5, SLC15A4, CRTAM, UPRT, ATF7IP2, SLC47A1, PPP2R5B, CD5L,
RAB19, MMD, C16orf46, METRNL, WNT1, SLC49A3, PWWP2A, STRN, GDPD1, ZNF655, CCDC42, FNDC3B, GPR50, CAB39L, ARID3B, NEFM, ZNF408, TMEM230, FBXO28, CTDSP1, KCNMA1, C2CD3, PRAP1, MRTO4, NFE2L2,
UTRN, OSTF1, BTG4, KIF6, RIPK2, MRPS31, ATP8B1, ZSCAN18, ZNF321P, PARP10, MTFMT, PYURF, ESCO2, SMYD3, BTBD3, OPRL1, CD2AP, KLHL9, RAP1B, ARFGAP3, AEN, PHF14, EXOSC3, SLC38A3, MRPL41,
VPS8, INSM1, RBSN, PAPOLG, PFN4, ADGRG6, HNRNPH3, TFDP2, GTPBP2, SORD, SLC1A1, SOX14, SLC38A1, C1QTNF2, S100A8, CBX8, LTBP3, DUSP2, GPC6, NELFE, ANKRD9, TEX264, FKSG49, LIMK2, CTTNBP2NL,
CDH19, TMEM161B, ZNRF3, CHFR, REEP1, ADRA1D, POLD2, VILL, LIG3, EP300, GPD1, CNOT4, MRPS12, FADS2, PMS1, MT-ND6, FIBIN, ANKRD10, SYCE3, RTKN2, TSPAN1, SHBG, DAW1, ABCG4, SAPCD2,
COMT, PPDPF, IL34, FAHD2B, PPFIA4, GPR12, USHBP1, CCM2L, ADAMTS10, NOTCH3, PHF21B, RBBP8, CHST13, SNX10, AP1S2, EFCAB7, C22orf39, SLC35B2, RTP5, SLC16A11, DENND1B, SFN, MAP2K6, RPS26, PRSS51,
ELMOD1, RGPD8, ANTXR1, ESRP1, DIPK2A, RBBP7, TMEM25, NEB, B4GALT7, ZNF532, NIPSNAP2, NKD1, TMEM273, FUT4, ZNF518A, MAPDA, GSTO1, AKAP12, MBIP, RMDN3, SPATS2L, NUP58, MORF4L1, HIPK4, PTPN11,
CARD10, EBAG9, DCC, DUSP16, PGS1, TTC21B, NKX1-2, PCDHB15, BRPF1, CNTN2, H2BC1, DNAJC30, CD164L2, LPCAT3, TRIM69, TEC, DBNDD2, CORO1A, PDZD7, INA, PTPN7, ZNF674, SYT14, GAL3ST4, EMC4,
EGLN2, IRF2BPL, NPM2, TMEM242, NDUFA2, ALPK1, NOSTRIN, MEF2C, MKNK1, ZNF880, RBPJL, RARS1, PPRC1, E2F8, NHSL3, ADCYAP1, RNF214, ADORA1, SMIM24, TSPAN6, HMMR, DERPC, TBR1, FOXA2, CD14,
RALGAPB, ZNF562, NT5C1A, PSAT1, TFAP2C, MICU1, SLC22A5, NUP54, VEGFA, SLC35F3, RASD2, DIAPH1, ANP32A, UGDH, CFAP221, MARCKSL1, MILR1, ARID5B, RPL4, ATP6AP1L, RAB17, SOX1, EML2, PEX26, POLR2C,
GATD3, RNF112, WASL, HMGB3, STXBP2, STX16-NPEPL1, ZBTB33, GPM6B, C1orf216, ZNF211, SELENOP, PHB2, UBE2J1, MRPS28, TERT, SLC35E3, VAMP5, CYTH3, ACTL8, OPA1, PSMC6, TINAGL1, CHRNA1, PLPP5, ZKSCAN3,
ACTN4, ULBP2, CNTNAP3C, ATMIN, PATL2, DOCK1, SMG6, RPN1, SUMO1, DNAJB11, PRMT6, ZSCAN25, CNTN5, UPF3A, HPCAL1, ME3, MARK1, MATK, CEBPB, RBM27, FBXO39, OPTN, SHISA5, TIAM2, IL1RAPL2,
JHY, SLC6A14, ELFN2, UQCR11, ADCK2, CALY, POM121, TOPAZ1, IL6, INTU, TRGV3, C14orf132, MXD3, PSMB10, R3HDM4, SH3RF2, LRRC4C, CAPN10, GLI4, PHPT1, EIF3D, SRD5A3, GRK3, SLC29A3, ALDH16A1,
TLR3, CELF5, FPR1, ARHGAP11B, GNAT1, CYBRD1, PIWIL4, MPZ, RRP1B, DAAM1, HNF1A, AHNAK, ARL2, LGALS3BP, RAB40A, PDZRN3, CACNB4, RPRD2, SPICE1, RPS21, YIF1B, ZNF362, SLC39A2, TENT5B, IL32,
ACKR2, P2RY6, SLC52A3, RIC8B, CDCA7L, GLIPR2, CENPA, SPNS2, C19orf25, FNTB, SDSL, CD209, ACVR1B, GOLPH3, NUP93, FRAT2, ELOB, PMM2, NUP205, PARD3, PDE8B, NIP7, SNRNP35, COL13A1, UQCC5,
GATC, ANKRD1, SLC46A3, ODAD4, PCDHB16, SERPINH1, CCND3, C6orf120, ITPR2, EIF4E, RANGAP1, SIRAL2, NLGN1, PAN2, EXOSC2, CAPN8, PDZD4, BTBD8, FLT1, ST6GALNAC4, NRROS, CEPT1, PRKCE, FUZ, AKAP13,
CCDC112, BRAT1, PLXNC1, CLPTM1, IPO13, ZNF286B, HMX3, AFDN, ECHDC1, DRC12, GEN1, PSTK, ZNF764, MIR1915HG, MT-CYB, ATRN, FAM168A, TNFRSF14, PPP1R14C, FAM241A, SHC2, ALDH1A1, CYP24A1, ANAPC7, COG7,
PRKD1, RANGRF, RTF1, ZNF598, PSMD13, HBG1, CHTOP, CSRNP1, FAM110C, NHERF1, PSKH1, TLE4, PPY, DDX50, ZCCHC7, DDI2, SCNN1B, TROAP, ZDBF2, CD53, TAF9, SCNM1, USP47, MYRFL, ZNF628,
MEGF10, LRP1, ASB16, TSHR, ADAMTS15, WARS2, PPP1R3B, DDX25, ZNF233, RPL22, STK4, SHISA3, D2HGDH, MOB4, G6PD, IGLV8-61, AP3S1, RIMS4, RPS6KA5, LIN28A, RIMS3, CUL4A, PLCL1, RAB3GAP1, CHD7,
GRIFIN, FKBP11, CNP, KLF4, TMF1, RPS19BP1, UST, PCDHB11, TXN, IDH3B, PARN, EXOC3L2, PTH2, GLT8D2, IFT22, SLC26A6, PPIL1, MPV17L2, FGFR4, HELLS, MFAP4, ITGA6, TMPO, SLC46A2, GHRL,
HMGN3, LIMA1, DOLPP1, CCDC196, CREBRF, NAA40, RND2, MPV17, PYGB, PTBP1, CLDN12, SEMA3G, CARM1, MAPRE2, WEE1, BORCS6, TIMM10, CYP4B1, GALNT9, ZBTB2, SNX3, C1orf159, GDF11, PGCKA1, N4BP3,
GCSH, SAR1B, PRKACB, HELZ, DPH6, DUSP4, FXYD3, DCTN2, NUDCD3, ELOVL1, H1-5, MCOLN1, ARSK, CTSZ, PRDM12, ICAM1, RAET1G, AIFM2, SURF1, LHFPL3, PEX11A, RBM19, ANKRD23, SRRM3, SEPTIN12,
SASS6, SOX3, GET4, DHRS13, ATP6V1F, NAT1, KCTD9, RBBP8NL, SIX1, NLRP14, CEBPZ, POMZP3, DNAJC13, HASPIN, SYTL2, VMA22, LOXL1, PIDD1, RFX4, CENPV, SLC22A31, DUSP5, UBE2F, GABBR2, TOM1L1,
DZIP1, CMTM8, PHF13, PGM5, ADNP2, MUC4, ZNF821, HUNK, NPRL2, TMEM234, AMIGO3, WFDC2, MEMO1, FOXN1, TRPM4, PTP4A3, ARL13B, LRIF1, FAM182B, GAREM2, CSTF2T, TFAP2E, ANKK1, SAYSD1, PKN3,
POMP, NR2E1, STARD5, RPUSD4, PSMD6, ZNF709, PLPP7, PNMA8A, AKR1A1, ALG12, CTSO, FYB2, S1PR3, RPS19, PRDM11, DNAJB9, GPR83, SLC15A3, ZDHHC11, SYAP1, FAM186A, USP6, PRXL2B, KCND3, EBPL,
TCF4, BRD7, OTOP3, DAG1, AP3M2, DCLK1, AK8, FASTKD3, ATP10D, DDX55, GDF1, SMAD4, ZC3H7A, CA8, NR1H4, PRADC1, MASP1, TICAM1, CACNA1B, CDK9, DLG1, ELOVL7, CDKN2B, IRX2-DT, EIF1B,
BRWD1, LYPLA2, EPB41L1, PPHLN1, BECN1, CA1, NEMP1, TMTC4, TSLIG3C, GPRIN1, SRSF11, EIF4A1, CDKN1A, ARSJ, TSNAX, HCFC1, SLC38A8, RPL18A, FGD3, PPCDC, POGLUT2, PTTG1IP, KCNJ5-AS1, CENPK, TMEFF1,
KLHL25, TSLIG2, CLSTN3, DELE1, ARPIN-AP3S2, DAPP1, TPST1, ATXN7L2, LRRC45, RAB40B, PIK3AP1, TNPO1, RARA, PCDHB2, KIFAP3, CENPH, HCN1, FZR1, CSRNP2, CKS1B, MLC1, THY1, SLC71A3P, MYO16, TCEANC2,
METTL26, SETDB1, GDA, KCNAB2, NEDD8, SELENOM, PRSS45P, NANP, MESD, STEAP4, AVPR2, TP53BP2, LLPH, TMTC2, CFAP43, PSMB3, TTC27, ABHD18, ZNF202, PPP5C, IZUMO4, KXD1, MAPK1, LYNX1-SLURP2, TRIM33,
DNAJC19, SEL1L2, SPATA2, CCDC9, KDM5C, WNT10B, STON2, HAVCR2, FBXO22, UBE4B, PLPP3, SACK1B, ZNF354A, RPL36A, PARP16, KRABD5, RCAN2, PSMD7, NKX3-1, NOM1, HOXB7, GFRA2, CENPO, PLPPR2, RABL3,
ZFHX2, LOXHD1, PPFIA1, RNF207, UBE2S, ALKBH7, KRT32, UHMK1, SRP9, KCNN4, CANT1, KLHL18, POFUT2, EML1, RPS6KA1, CAV2, TTC24, DNAAF3, UBAP2, NUDT4B, LINC02961, PRR12, TMCO1, EBLN1, ANXA8
